# Hippocampal Sclerosis

Organism: Homo sapiens
Source: Harmonizome dataset DisGeNET Gene-Disease Associations
Set type: disease
Association: gene-disease associations curated from genetic association studies
Measurement: genetic association by data aggregation from genome-wide association and other genetic association studies

Genes (79):
CHRM3, GJA1, KLK1, MVP, PRDX1, LAMC2, APOE, MED23, GLUL, TNF, TSPO, RBFOX1, TGFBR2, BRAF, AQP4, SLC12A5, CD68, MAP2, DEPDC5, IL10, ADK, KCNMB2, CCL2, RELN, NFKB1,
CHRNB2, SCN1A, TARDBP, LCN2, PADI4, SMAD3, SOD1, CCL4, CD34, GABBR1, PDYN, CCR2, GRN, CNTNAP2, ALB, CASP3, TPPP, NDE1, HCN2, SOX2, GRIN1, KCNC3, CDK5, C9orf72, SLC16A1,
HLA-DQA1, CCR5, CSF2, HCN1, TMED9, AQP1, GRIN2A, GRIA1, PAG1, SMUG1, TMEM106B, CDK5R1, WNK3, IGFALS, MINDY4, NPY2R, TGFB1, ANXA1, ABCC9, TAC1, DCX, VEGFA, GRIK1, TNFRSF1A, IL1B,
DHX40, BDNF, ABCC1, GFAP

Link: https://www.disgenet.org/browser/0/1/0/C1504404
